Organism: Homo sapiens
Source: ChEA3 tissue library, hematopoietic
Content: genes co-expressed with the factor in samples of this tissue

Co-expressed genes (300):
ZNF688 EYA1 CELF4 WDR19 CHST5 MTHFD2P1 RP11-628J14.1 RP11-113I24.1 CACNA1A CILK1 RP11-93O17.2 GABBR2 RP11-248E9.4 RP11-125F14.2 RPS29P25 LHX3 RP11-80F22.16 CTD-2062F14.2 RP11-432M8.10 OR2AS2P ELOCP10 ELOCP34 BCDIN3D AC006366.3 RP11-468N14.7
ZNF736P5Y LMO3 RP13-34L8.8 RP1-73A14.2 FGF8 MTND5P22 NOVA1 AGPAT5P1 AC007557.5 ELOCP17 AL133475.1 AC137527.2 AC009947.2 MSX1 CTB-147N14.7 IGHVIII-5-1 AC008173.1 RP13-359K18.1 RP11-153F5.2 ELOCP4 RP1-107N3.2 RP11-546B8.3 SLC25A1P2 PDGFA RP11-488I4.2
AC006335.10 SDC3 RP3-433G13.1 TRIM72 GPR85 OR9G2P ELOCP11 ELOCP16 RP11-726G23.8 AC063956.1 AC063956.2 AP000351.4 RP11-154D6.2 USP9YP8 RPS27AP14 RP11-700E23.3 RP11-529J17.5 RP11-75A5.1 GU182354.3 FXYD6P3 RP11-17E15.1 CYP3A137P RP11-627K11.5 RP11-507A3.1 IGHVII-62-1
CT47A6 AC087651.1 AC087499.8 TSPY21P AC005042.1 AC006499.9 AC007322.5 AC008622.1 AC008641.1 AC011380.1 AC012363.1 AC016734.1 AC018902.1 AC022210.1 AC026449.1 AC055866.1 AC069499.1 AC073130.2 AC091304.1 AC098784.1 AC104581.1 AC105009.1 AC126407.1 AL049872.1 AL138751.1
AL158839.1 AL356135.1 AP001888.1 CR759815.1 CR847794.1 CT476828.15 CT476828.7 CT476828.8 CTD-2031P19.4 GU182354.5 GU182358.3 HCG19P IGHD1-1 IGHD1-14 IGHD1-20 IGHD1-26 IGHD1-7 IGHD1OR15-1A IGHD1OR15-1B IGHD2-21 IGHD4-11 IGHD4-17 IGHD4-23 IGHD4-4 IGHD4OR15-4A
IGHD4OR15-4B IGHD5-12 IGHD5-18 IGHD5-24 IGHD5-5 IGHD5OR15-5A IGHD5OR15-5B IGHD6-13 IGHD6-19 IGHD6-25 IGHD6-6 IGHD7-27 IGHV1OR16-2 IGHVIII-22-2 KRT18P53 NMTRS-TGA3-1 RP1-66C13.2 RP11-145M9.2 RP11-157B13.10 RP11-23E10.5 RP11-324E6.8 RP11-395E19.5 RP11-432M8.4 RP11-435I10.6 RP11-467N20.8
RP11-552E4.4 RP6-166C19.17 RP6-166C19.18 RP6-166C19.20 RP6-166C19.23 RPL41P5 TRBD1 TRDD1 TRDD2 TRDD3 TSPY16P USP9YP22 USP9YP24 WI2-1043J20.1 GS1-388B5.8 CH17-184J24.5 RP11-483E23.12 RP11-536P16.11 RP11-564H18.1 RP13-177J6.1 RP13-177J6.2 RP11-105L10.1 CTD-2057D4.2 ELOCP13 RP11-485B17.12
CTD-2579N5.4 TRAPPC2P9 RP1-202I21.3 RP1-37N7.7 CH17-223I5.7 RP5-1193P9.2 TSPY18P TSPY19P AC010154.2 RP11-42I10.3 RP11-790L1.3 KRTAP9-11P KRTAP5-14P RP11-1236K1.11 RP11-492L8.1 PRAMEF28P RP4-608O15.3 DUX4L12 AL135842.1 RP6-166C19.12 RP6-166C19.13 RP6-166C19.15 RP6-166C19.16 RP6-166C19.19 RP6-166C19.21
RP5-1014O16.9 RP11-568A7.1 RP11-144A16.4 REXO1L4P KSR1P1 AC004386.3 ELOCP5 RP11-167H9.1 PLA2G12AP2 RP1-138A5.2 RP11-932O9.3 RP11-160K17.1 GU182353.5 RP11-373F14.2 RP5-1068H6.1 RP1-232L24.5 GU182355.5 WBP1LP5 RP5-901A4.5 RP1-209B9.2 RP11-657G5.2 RP11-295P22.3 ELOCP9 RP11-1437A8.7 RP11-23E10.7
CTD-2194M22.1 GU182352.6 RP11-521D12.4 RP11-475F14.1 CTC-457E21.7 RP11-450H5.4 RBM22P7 MTND1P1 RP11-14J16.1 RP4-667H12.4 CYP2C59P HMGN1P34 CRPP1 RP3-393B19.1 RP11-468N14.8 CTD-2151A2.3 AC007274.5 RP11-121C1.1 RCC2P2 RP11-107P7.2 RP11-37O16.8 TAAR7P MTCO3P46 AC009518.3 RP11-148O7.2
CTA-21C21.1 MRPS17P3 AC009121.1 RP11-163O19.3 RP11-484M3.5 AC006509.7 AC006445.1 CTD-2331H12.9 IGHVIII-25-1 MEF2AP1 MTND4LP3 PPM1N RP11-380I20.2 TRIM60P10Y HLA-DQB3 IGHD2OR15-2A IGHD2OR15-2B DEFB117 XKRYP4 XKRYP5 OR5AQ1P AC073465.2 GS1-388B5.6 IGKV3-34 GAPDHP53
RP11-1437A8.2 RP11-272M24.2 RP5-1021I20.7 RP11-510N19.3 FABP5P13 RBMY2XP RP11-468N14.3 HLA-N RAB28P1 AC007274.2 KLLN TSPY24P RP11-370P15.1 ARL5AP1 TSPY17P REXO1L9P RP11-20E23.1 HSPE1P24 ELOCP15 ELOCP8 RP11-366N18.2 OR5G1P CH17-184J24.3 CH17-184J24.4 CH17-220P3.1

Transcription factor: ZNF333 (zinc finger protein 333)
